Organism: Caenorhabditis elegans
Source: WormEnrichr library Coexpression Predicted GO Molecular Function 2018
Set type: genes predicted for the term from their co-expression with genes already linked to it

Genes (135):
aat-5, abt-2, abts-3, ace-2, aex-3, aldo-1, atgp-1, avr-15, azin-1, bar-1, best-14, bli-3, C04E12.4, C14H10.3, C18B2.5, camt-1, cest-26, ckr-2, cpna-1, cpz-2, csq-1, ctsa-2, dapk-1, dgk-1, dlk-1,
dnbp-1, eat-6, eef-1A.2, egl-15, egl-19, eps-8, exc-7, F21D12.3, fut-8, gap-1, gbb-1, gbb-2, gem-1, glt-1, gon-1, gon-2, got-1.2, gpcp-1, H10E21.5, haf-4, haf-9, hda-4, hif-1, him-4, ida-1,
inx-1, inx-16, ipgm-1, itr-1, K02F3.2, kcc-2, ketn-1, kin-2, kin-29, klp-4, lev-11, lgc-39, lgc-50, lin-14, lin-18, mbl-1, mca-2, mca-3, mct-3, mct-4, mec-1, mgl-2, mlk-1, mrp-1, nep-2,
nhl-1, nhx-4, nhx-8, nkb-1, nkb-3, npr-28, par-1, pcp-1, pcp-3, pde-1, pde-4, pde-6, pdfr-1, pept-3, pgp-10, pgp-3, pitp-1, plc-1, prdh-1, R07E3.1, saeg-1, seb-3, shl-1, slo-1, slo-2,
sma-10, soc-2, tat-2, tax-6, tmc-1, tom-1, tpa-1, tps-1, trak-1, trk-1, tub-2, twk-8, unc-10, unc-103, unc-104, unc-13, unc-14, unc-18, unc-2, unc-36, unc-43, unc-49, unc-53, unc-68, unc-7,
unc-80, unc-82, unc-9, vha-16, vha-5, vha-6, Y70G10A.3, ZC190.4, zfh-2, zyx-1

Gene list: symporter activity (GO:0015293)
